Relations of Homo sapiens DUT in curated interaction databases, through Pathway Commons

DUT interacts with AAR2 (BioGRID) [PMID 28515276]; ABCE1 (BioGRID) [PMID 25659154]; AK2 (BioGRID) [PMID 26344197]; ALDOA (BioGRID) [PMID 26344197]; ALDOC (BioGRID) [PMID 26344197]; ARHGAP11B (IntAct/BioGRID) [PMID 32203420]; ARHGAP35 (IntAct/BioGRID) [PMID 32203420]; ARHGDIA (BioGRID) [PMID 26344197]; ASXL1 (BioGRID) [PMID 36180891]; ASXL2 (BioGRID) [PMID 36180891]; ASXL3 (BioGRID) [PMID 36180891]; BCAS2 (BioGRID) [PMID 34133714]; BIRC3 (BioGRID) [PMID 30948266]; BPHL (BioGRID) [PMID 31536960]; BRD4 (BioGRID) [PMID 35987950]; C19orf25 (BioGRID) [PMID 22939629]; CDC42 (BioGRID) [PMID 26344197]; CDK1 (HPRD) [PMID 8631817]; CDK8 (IntAct) [PMID 29568061]; CFL1 (BioGRID) [PMID 26344197]; CKS2 (BioGRID) [PMID 26344197]; CLPP (BioGRID) [PMID 32628020]; COTL1 (BioGRID) [PMID 26344197]; CTBP1 (BioGRID) [PMID 26344197]; CTH (BioGRID) [PMID 26344197].
DUT interacts with CUL3 (IntAct/BioGRID) [PMID 21145461]; DAZAP1 (BioGRID) [PMID 26344197]; DOT1L (BioGRID) [PMID 35850772]; DUSP13A (BioGRID) [PMID 27432908]; DUSP13B (BioGRID) [PMID 27432908]; EEF1A1 (BioGRID) [PMID 26344197]; EFTUD2 (BioGRID) [PMID 28515276]; ELAVL1 (BioGRID) [PMID 26344197]; ENO1 (BioGRID) [PMID 26344197]; ENO2 (BioGRID) [PMID 26344197]; ENO3 (BioGRID) [PMID 26344197]; EPHA1 (IntAct/BioGRID) [PMID 35384245]; ESR1 (BIND/BioGRID/HPRD) [PMID 15604093]; ESRRA (BIND/BioGRID/HPRD) [PMID 15604093]; ESRRG (BIND/BioGRID/HPRD) [PMID 15604093]; EZH2 (BioGRID) [PMID 36517590]; FHIP2B (IntAct) [PMID 34882091]; FKBP5 (BioGRID) [PMID 26344197]; FKBP7 (BioGRID) [PMID 26344197]; FUBP1 (BioGRID) [PMID 26344197]; G6PD (BioGRID) [PMID 26344197]; GABARAP (IntAct) [PMID 20562859]; GABARAPL1 (IntAct) [PMID 20562859]; GABARAPL2 (IntAct) [PMID 20562859]; GAPDH (BioGRID) [PMID 26344197].
DUT interacts with GDI2 (BioGRID) [PMID 22863883]; GH1 (IntAct) [PMID 17353931]; GPX4 (BioGRID) [PMID 26344197]; GRB2 (IntAct) [PMID 12577067]; GRN (IntAct) [PMID 26370502]; GRPEL1 (BioGRID) [PMID 26344197]; GSTO1 (BioGRID) [PMID 26344197]; HEXIM1 (BioGRID) [PMID 29845934]; HINT1 (BioGRID) [PMID 26344197]; HNRNPA1 (BioGRID) [PMID 26344197]; HSPA4L (BioGRID) [PMID 26344197]; HSPA8 (BioGRID) [PMID 26344197]; HSPA9 (BioGRID) [PMID 26344197]; HSPB1 (BioGRID) [PMID 26344197]; HSPD1 (IntAct/BioGRID) [PMID 29568061]; IMPA1 (BioGRID) [PMID 26344197]; IMPA2 (BioGRID) [PMID 26344197]; KAT6A (BioGRID) [PMID 36180891]; KDM4A (IntAct) [PMID 23871696]; LEMD3 (BioGRID) [PMID 22939629]; LGALS3 (BioGRID) [PMID 31536960]; MAVS (BioGRID) [PMID 33582548]; MCM2 (BioGRID) [PMID 25963833]; METTL14 (BioGRID) [PMID 36597993]; MGST3 (IntAct) [PMID 29568061].
DUT interacts with MRM1 (BioGRID) [PMID 29568061]; MRPL14 (BioGRID) [PMID 22939629]; MSN (BioGRID) [PMID 26344197]; MST1R (IntAct/BioGRID) [PMID 35384245]; MYC (BioGRID) [PMID 35013218, 36424410]; NAA40 (BioGRID) [PMID 33916271]; NGB (BioGRID) [PMID 31405213]; NUDCD1 (IntAct) [PMID 29021621]; NUDT18 (IntAct/BioGRID/HPRD) [PMID 16189514, 19060904]; NUDT9 (BioGRID) [PMID 26344197]; PDK1 (IntAct/BioGRID) [PMID 29568061]; PIH1D1 (BioGRID) [PMID 28515276]; PINX1 (IntAct) [PMID 17353931]; PLEKHA4 (BioGRID) [PMID 31091453]; PLEKHF2 (IntAct/BioGRID) [PMID 19060904]; PLIN3 (BioGRID) [PMID 26344197]; PPA1 (BioGRID) [PMID 26344197]; PPA2 (BioGRID) [PMID 26344197]; PPARA (HPRD) [PMID 8910358]; PPARD (HPRD) [PMID 8910358]; PPP1R11 (BioGRID) [PMID 26344197]; PPP5C (BioGRID) [PMID 26344197]; PRDX2 (BioGRID) [PMID 26344197]; PRDX5 (BioGRID) [PMID 26344197]; PRKN (BioGRID) [PMID 35987950].
DUT interacts with PRNP (IntAct/BioGRID) [PMID 29791485]; PTEN (BioGRID) [PMID 32249768]; RAB11B (BioGRID) [PMID 26344197]; RAB1A (BioGRID) [PMID 26344197]; RAB1B (BioGRID) [PMID 26344197]; RECQL4 (BioGRID) [PMID 29229926]; RHOB (IntAct/BioGRID) [PMID 19637314, 31871319]; RHOBTB2 (BioGRID) [PMID 31871319]; RHOC (BioGRID) [PMID 31871319]; RHOV (BioGRID) [PMID 31871319]; RIGI (BioGRID) [PMID 33582548]; RND2 (BioGRID) [PMID 31871319]; RPL38 (BioGRID) [PMID 22939629]; SELENBP1 (BioGRID) [PMID 26344197]; SMARCB1 (IntAct) [PMID 30108113]; SOS2 (IntAct/BioGRID) [PMID 32203420]; SPATA2 (IntAct/BioGRID/HPRD) [PMID 16189514]; SPR (BioGRID) [PMID 26344197]; STAT3 (IntAct/BioGRID) [PMID 30833792]; STIP1 (BioGRID) [PMID 26344197]; STMN1 (BioGRID) [PMID 26344197]; TAGLN (IntAct) [PMID 32774160]; TAGLN2 (BioGRID) [PMID 26344197]; TAGLN3 (BioGRID) [PMID 26344197]; TIAL1 (BioGRID) [PMID 26344197].
DUT interacts with TKT (BioGRID) [PMID 26344197]; TLN1 (BioGRID) [PMID 33961781]; TPD52 (BioGRID) [PMID 26344197]; TRAP1 (BioGRID) [PMID 26344197]; TRIM67 (BioGRID) [PMID 36215168]; TYMS (BioGRID) [PMID 26344197]; UBE2I (BioGRID) [PMID 34133714]; UBL4A (BioGRID) [PMID 22939629]; UMPS (BioGRID) [PMID 26344197]; ZRANB1 (BioGRID) [PMID 35944360].